Disease: tuberculosis
Species: Saccharomyces cerevisiae S288C
Database: Alliance of Genome Resources disease annotations
Description: A primary bacterial infectious disease that is located in lungs, located in lymph nodes, located in pericardium, located in brain, located in pleura or located in gastrointestinal tract, has material basis in Mycobacterium tuberculosis, which is transmitted by droplets released into the air when an infected person coughs or sneezes.
Identifier: DOID:399
Synonyms: Bcg infection, tuberculoid, antibiotic-responsive; Koch's disease; Koch disease; Kochs Disease; mycobacterium tuberculosis; tuberculoses
Parent terms: is a primary bacterial infectious disease; is a Mycobacterium Infections; is a Disease Susceptibility
Child terms with annotated genes: extrapulmonary tuberculosis (1); pulmonary tuberculosis (12)
Evidence codes: IEA electronic annotation

Associated genes (4):
- SMF2 (divalent metal ion transporter SMF2): implicated via orthology, IEA based on SLC11A1 (Hsa)
- SMF3 (putative divalent metal ion transporter SMF3): implicated via orthology, IEA based on SLC11A1 (Hsa)
- SMF1 (divalent metal ion transporter SMF1): implicated via orthology, IEA based on SLC11A1 (Hsa)
- CTS2 (putative chitinase): implicated via orthology, IEA based on CHIT1 (Hsa)

Further genes annotated to more specific terms (8):
STE6 GLC3 SDP1 GTT2 PTP1 AAH1 SCH9 BNA2
